# Peripodial membrane, Eye

Organism: Drosophila melanogaster
Source: singleCellBase
Tissue: Eye

Markers, PMID 32431014 (1):
Dfd

Papers: Identification of genomic enhancers through spatial integration of single-cell transcriptomics and epigenomics
